# positive regulation of phosphorylation (GO:0042327)

Organism: Caenorhabditis elegans
Source: WormEnrichr library GO Biological Process 2018
Set type: genes annotated to a Gene Ontology biological process

Genes (46):
- F09A5.2 (Putative tyrosine-protein kinase F09A5.2)
- old-2 (receptor protein-tyrosine kinase)
- W04G5.10 (receptor protein-tyrosine kinase)
- wrm-1 (Armadillo repeat-containing protein wrm-1)
- lin-18 (Inactive tyrosine-protein kinase RYK)
- kin-36 (Protein kinase domain-containing protein)
- lars-1 (Leucine--tRNA ligase)
- kars-1 (Lysine--tRNA ligase)
- F59F5.3 (Protein kinase domain-containing protein)
- mlk-1 (Mitogen-activated protein kinase kinase kinase mlk-1)
- cyb-1 (G2/mitotic-specific cyclin-B1)
- B0252.1 (Protein kinase domain-containing protein)
- R09D1.13 (Protein kinase domain-containing protein)
- flor-1 (Protein kinase domain-containing protein)
- F09G2.1 (Protein kinase domain-containing protein)
- kin-30 (Protein kinase domain-containing protein)
- rack-1 (Small ribosomal subunit protein RACK1)
- pek-1 (Eukaryotic translation initiation factor 2-alpha kinase pek-1)
- ver-1 (Protein ver-1)
- vacl-14 (Protein VAC14 homolog)
- kin-9 (Protein kinase domain-containing protein)
- let-23 (Receptor tyrosine-protein kinase let-23;receptor protein-tyrosine kinase)
- ver-3 (Tyrosine-protein kinase receptor ver-3)
- isp-1 (Cytochrome b-c1 complex subunit Rieske, mitochondrial)
- kin-15 (Receptor-like tyrosine-protein kinase kin-15;receptor protein-tyrosine kinase)
- kin-23 (pseudo)
- pgk-1 (putative phosphoglycerate kinase)
- gcn-2 (Eukaryotic translation initiation factor 2-alpha kinase gcn-2)
- old-1 (Tyrosine-protein kinase receptor old-1)
- epg-7 (Autophagy-related protein 11 C-terminal domain-containing protein)
- ver-4 (Tyrosine-protein kinase receptor ver-4)
- vab-1 (Ephrin receptor 1)
- R09D1.12 (Protein kinase domain-containing protein)
- W03A5.1 (Protein kinase domain-containing protein)
- cam-1 (Tyrosine-protein kinase receptor cam-1)
- F11E6.8 (Protein kinase domain-containing protein;Serine-threonine/tyrosine-protein kinase catalytic domain-containing protein)
- cyb-3 (G2/mitotic-specific cyclin-B3)
- daf-2 (Insulin-like receptor subunit beta;Protein kinase domain-containing protein;receptor protein-tyrosine kinase)
- egl-15 (Myoblast growth factor receptor egl-15;receptor protein-tyrosine kinase)
- svh-2 (Tyrosine-protein kinase receptor svh-2)
- scd-2 (ALK tyrosine kinase receptor homolog scd-2)
- clk-1 (NADPH-dependent 3-demethoxyubiquinone 3-hydroxylase, mitochondrial)
- kin-16 (Receptor-like tyrosine-protein kinase kin-16)
- tlf-1 (TATA box-binding protein-like 1)
- Y50D4B.6 (receptor protein-tyrosine kinase)
- shc-1 (SHC-transforming protein homolog 1)
